Organism: Sus scrofa
Source: Gene Ontology annotations
Aspect: biological process
Evidence codes: IEA electronic annotation

Genes annotated directly (1):
- DAPK3 (death associated protein kinase 3): involved in, IEA

GO term: regulation of myosin II filament organization
Any process that modulates the frequency, rate or extent of the assembly, arrangement of constituent parts, or disassembly of a bipolar filament composed of myosin II molecules.
Identifier: GO:0043519
Synonyms: regulation of myosin II filament organisation
Parent terms: is a regulation of actin cytoskeleton organization; is a regulation of supramolecular fiber organization
Regulates: regulates myosin II filament organization
